# Congenital contracture

Organism: Homo sapiens
Source: DisGeNET, all sources
Class: Congenital Abnormality

Score 0.3 or more (1):
- CACNA1E (calcium voltage-gated channel subunit alpha1 E)

Score 0.1 to 0.3 (18):
- MYH2 (myosin heavy chain 2)
- NALCN (sodium leak channel, non-selective)
- ZBTB42 (zinc finger and BTB domain containing 42)
- DNM2 (dynamin 2)
- FKTN (fukutin)
- RYR1 (ryanodine receptor 1)
- VRK1 (VRK serine/threonine kinase 1)
- DPM2 (dolichyl-phosphate mannosyltransferase subunit 2, regulatory)
- LARGE1 (LARGE xylosyl- and glucuronyltransferase 1)
- TBX4 (T-box transcription factor 4)
- POMT1 (protein O-mannosyltransferase 1)
- POMT2 (protein O-mannosyltransferase 2)
- ADGRG6 (adhesion G protein-coupled receptor G6)
- ERGIC1 (endoplasmic reticulum-golgi intermediate compartment 1)
- PIEZO2 (piezo type mechanosensitive ion channel component 2)
- FKRP (fukutin related protein)
- TSEN54 (tRNA splicing endonuclease subunit 54)
- GLDN (gliomedin)

Score below 0.1, mostly text-mined (12):
- PLOD2 (procollagen-lysine,2-oxoglutarate 5-dioxygenase 2)
- FKBP10 (FKBP prolyl isomerase 10)
- ECEL1 (endothelin converting enzyme like 1)
- MYH3 (myosin heavy chain 3)
- MYH8 (myosin heavy chain 8)
- ERGIC1 (endoplasmic reticulum-golgi intermediate compartment 1)
- COL1A1 (collagen type I alpha 1 chain)
- COL1A2 (collagen type I alpha 2 chain)
- ERBB3 (erb-b2 receptor tyrosine kinase 3)
- SMN1 (survival of motor neuron 1, telomeric)
- SMN2 (survival of motor neuron 2, centromeric)
- TTN (titin)

UMLS: C0332878
